# four-way junction DNA binding

Organism: Nakaseomyces glabratus CBS 138
Source: Gene Ontology annotations
Aspect: molecular function
Evidence codes: IEA electronic annotation

Binding to a DNA segment containing four-way junctions, also known as Holliday junctions, a structure where two DNA double strands are held together by reciprocal exchange of two of the four strands, one strand each from the two original helices.

Genes annotated directly (1):
- CAGL0J01980g: enables, IEA

Identifier: GO:0000400
Synonyms: Holliday junction binding
Parent terms: is a DNA secondary structure binding
